IGHV1-46 (Homo sapiens): relations recorded in curated interaction databases

IGHV1-46 interacts with CFTR (IntAct) [PMID 29924966]; PHF23 (IntAct) [PMID 24981860].